# Natalizumab

Organism: Homo sapiens
Source: Harmonizome dataset DrugBank Drug Targets
Set type: drug
Association: protein-drug associations by manual literature curation
Measurement: association by literature curation

Genes (12):
C1QA, C1QB, C1QC, C1R, FCGR1A, FCGR2A, FCGR2B, FCGR2C, FCGR3A, FCGR3B, ICAM1, ITGA4

Link: http://www.drugbank.ca/drugs/DB00108
